Organism: Dictyostelium discoideum
Source: Gene Ontology annotations
Aspect: biological process
Evidence codes: ISS sequence or structural similarity

Genes annotated directly (1):
- nat5 (N-acetyltransferase 5): acts upstream of or within, ISS

GO term: N-terminal peptidyl-methionine acetylation
The acetylation of the N-terminal methionine of proteins to form the derivative N-acetyl-L-methionine.
Identifier: GO:0017196
Parent terms: is a N-terminal protein amino acid acetylation; is a peptidyl-methionine modification
